PMC3022727__F6
Homo sapiens, Harmonizome dataset PFOCR Pathway Figure Associations 2023

IPA pathway graphical representation of Aryl Hydrocarbon Receptor Signaling (Pathway Figure Optical Character Recognition, )

Study: PMC3022727
Link: https://pfocr.wikipathways.org/figures/PMC3022727__F6.html
Set type: pathway

Genes (35):
AHR ALDH18A1 ALDH1A1 ALDH1B1 ALDH6A1 CCNA2 CCNE1 CDK6 CDKN1A CDKN1B CDKN2A CHEK1 DHFR ESR2 FAS GSTA3 GSTA4 GSTK1 GSTM1 GSTM3 GSTM5 GSTO1 GSTT2 HSPB3 MED1
MGST1 MGST2 NCOA7 NFIA NFKB1 POLA1 RARB RARG RB1 TGFB2
